microRNA set: positive regulation of cellular respiration (GO:1901857)
Species: Homo sapiens
Database: miEAA, GO Annotations indirect mature

microRNAs (266):
hsa-miR-3132 hsa-miR-580-5p hsa-miR-548ad-5p hsa-miR-140-5p hsa-miR-5193 hsa-miR-4435 hsa-miR-6849-3p hsa-miR-6887-3p hsa-miR-449b-5p hsa-miR-8054 hsa-miR-224-3p hsa-miR-4533 hsa-miR-1303 hsa-miR-4700-5p hsa-miR-3529-5p hsa-miR-3612 hsa-miR-215-5p hsa-miR-522-3p hsa-miR-3658 hsa-miR-4524a-3p hsa-let-7a-5p hsa-miR-5591-5p hsa-miR-2682-5p hsa-miR-6090 hsa-miR-6827-3p
hsa-miR-1306-5p hsa-miR-6804-5p hsa-miR-301a-3p hsa-miR-1289 hsa-miR-4749-3p hsa-miR-5703 hsa-miR-548k hsa-miR-548aq-5p hsa-miR-6879-3p hsa-miR-4701-5p hsa-miR-429 hsa-miR-548b-5p hsa-miR-8082 hsa-miR-4314 hsa-miR-129-5p hsa-miR-6506-5p hsa-miR-411-5p hsa-miR-6890-3p hsa-miR-3121-3p hsa-let-7i-5p hsa-miR-4793-3p hsa-miR-548a-5p hsa-miR-190a-3p hsa-miR-519d-3p hsa-miR-34b-5p
hsa-miR-3116 hsa-miR-5590-3p hsa-miR-3192-5p hsa-miR-6831-5p hsa-miR-6891-5p hsa-miR-1277-3p hsa-miR-548o-5p hsa-miR-519b-3p hsa-let-7c-5p hsa-miR-4716-5p hsa-miR-1277-5p hsa-miR-24-3p hsa-miR-548j-5p hsa-miR-98-5p hsa-miR-449c-5p hsa-miR-6858-3p hsa-miR-15b-5p hsa-miR-6820-5p hsa-let-7b-5p hsa-miR-4684-5p hsa-miR-4499 hsa-miR-381-5p hsa-miR-5001-5p hsa-miR-498-5p hsa-miR-3689d
hsa-miR-4450 hsa-miR-301b-3p hsa-miR-3922-3p hsa-miR-3182 hsa-miR-4772-3p hsa-miR-6726-5p hsa-miR-762 hsa-miR-6827-5p hsa-miR-7847-3p hsa-miR-125a-5p hsa-miR-4426 hsa-miR-6851-5p hsa-miR-4667-5p hsa-miR-34c-5p hsa-miR-29a-3p hsa-miR-29b-3p hsa-miR-548s hsa-miR-26b-5p hsa-let-7e-5p hsa-miR-3123 hsa-miR-340-5p hsa-let-7g-5p hsa-miR-4434 hsa-miR-548bb-5p hsa-miR-219b-3p
hsa-miR-449a hsa-miR-548ay-5p hsa-miR-106b-3p hsa-miR-4496 hsa-miR-8089 hsa-miR-210-5p hsa-miR-7703 hsa-miR-143-3p hsa-miR-409-3p hsa-miR-6882-5p hsa-miR-1255b-2-3p hsa-miR-302f hsa-miR-181a-5p hsa-miR-6499-3p hsa-miR-4650-3p hsa-miR-4284 hsa-miR-548d-5p hsa-miR-365b-3p hsa-miR-6083 hsa-miR-519a-3p hsa-miR-4781-3p hsa-miR-1266-3p hsa-miR-381-3p hsa-miR-6514-5p hsa-miR-1307-3p
hsa-miR-4254 hsa-miR-4516 hsa-miR-548l hsa-miR-920 hsa-miR-4492 hsa-miR-548y hsa-miR-6755-5p hsa-miR-665 hsa-miR-548ab hsa-miR-508-3p hsa-miR-20b-5p hsa-miR-3198 hsa-miR-5011-5p hsa-miR-487a-5p hsa-miR-6741-3p hsa-miR-4537 hsa-miR-3926 hsa-miR-142-5p hsa-miR-193b-5p hsa-miR-6856-5p hsa-miR-619-5p hsa-miR-4770 hsa-miR-1255a hsa-miR-17-5p hsa-miR-106b-5p
hsa-miR-6832-5p hsa-miR-3652 hsa-miR-4534 hsa-miR-6876-5p hsa-miR-4294 hsa-miR-548ap-5p hsa-miR-197-3p hsa-miR-487b-5p hsa-miR-4638-5p hsa-miR-6088 hsa-miR-1252-5p hsa-miR-548ar-5p hsa-miR-650 hsa-miR-365a-3p hsa-miR-197-5p hsa-miR-4458 hsa-miR-130a-3p hsa-miR-3919 hsa-miR-548w hsa-miR-4430 hsa-miR-503-3p hsa-miR-6880-5p hsa-miR-7704 hsa-miR-4647 hsa-miR-3690
hsa-miR-588 hsa-miR-485-3p hsa-miR-618 hsa-miR-300 hsa-miR-3190-5p hsa-miR-1247-3p hsa-miR-205-3p hsa-miR-539-3p hsa-miR-4476 hsa-miR-4446-3p hsa-miR-4662a-5p hsa-miR-204-3p hsa-miR-548c-3p hsa-miR-548am-5p hsa-miR-8055 hsa-miR-4646-5p hsa-miR-27a-3p hsa-miR-133a-3p hsa-miR-335-5p hsa-miR-379-5p hsa-miR-1976 hsa-miR-548i hsa-miR-3154 hsa-miR-4662b hsa-miR-1827
hsa-miR-505-5p hsa-miR-4463 hsa-miR-455-3p hsa-miR-340-3p hsa-miR-410-3p hsa-miR-548ak hsa-miR-3927-3p hsa-miR-1304-3p hsa-miR-4500 hsa-miR-5191 hsa-miR-4498 hsa-miR-6516-5p hsa-miR-615-5p hsa-miR-575 hsa-miR-1255b-5p hsa-miR-6758-5p hsa-miR-106a-3p hsa-miR-3187-3p hsa-miR-6764-5p hsa-miR-92a-3p hsa-miR-559 hsa-miR-548av-5p hsa-miR-1470 hsa-miR-3613-3p hsa-miR-4309
hsa-miR-6749-3p hsa-miR-4676-5p hsa-miR-548c-5p hsa-miR-519c-3p hsa-let-7f-5p hsa-miR-5186 hsa-miR-4755-3p hsa-miR-6507-5p hsa-miR-3173-3p hsa-miR-660-3p hsa-miR-15a-5p hsa-miR-218-5p hsa-miR-1236-3p hsa-miR-93-5p hsa-miR-4708-5p hsa-miR-548ae-5p hsa-miR-130b-3p hsa-let-7d-5p hsa-miR-3666 hsa-miR-548au-5p hsa-miR-6771-3p hsa-miR-20a-5p hsa-miR-548h-5p hsa-miR-548as-5p hsa-miR-192-5p
hsa-miR-377-5p hsa-miR-4300 hsa-miR-3176 hsa-miR-454-3p hsa-miR-3976 hsa-miR-4531 hsa-miR-16-5p hsa-miR-1915-3p hsa-miR-4295 hsa-miR-6086 hsa-miR-6857-5p hsa-miR-151a-3p hsa-miR-34a-5p hsa-miR-483-5p hsa-miR-6890-5p hsa-miR-5187-5p
